acetyl-CoA C-acetyltransferase activity
Macaca mulatta, Gene Ontology annotations

Catalysis of the reaction: 2 acetyl-CoA = CoA + acetoacetyl-CoA.

Identifier: GO:0003985
Parent terms: is a acetyl-CoA C-acyltransferase activity; is a C-acetyltransferase activity
Aspect: molecular function
Evidence codes: IBA biological aspect of ancestor; IEA electronic annotation

Genes annotated directly (4):
- ACAA1 (acetyl-CoA acyltransferase 1): enables, IEA
- ACAA2 (acetyl-CoA acyltransferase 2): enables, IEA; IBA
- ACAT1 (acetyl-CoA acetyltransferase 1): enables, IEA
- CUL5 (cullin 5): enables, IEA

Genes annotated directly: enables, IBA; IEA (4):
- ACAT2 (acetyl-CoA acetyltransferase 2)
- F6TB05
- F7CFF5
- HADHB (hydroxyacyl-CoA dehydrogenase trifunctional multienzyme complex subunit beta)
